Set: MP_INCREASED_SUSCEPTIBILITY_TO_DIET_INDUCED_OBESITY
Species: Mus musculus
Database: MSigDB 2026.2.Mm, Mammalian Phenotype Ontology
Description: more likely to become excessively overweight or to increase fat in the subcutaneous connective tissue as a result of consuming a diet geared to increase body fat
Exact source: MP:0005658

Members (83):
- 2010003K11Rik (RIKEN cDNA 2010003K11 gene)
- Adipoq (adiponectin, C1Q and collagen domain containing)
- Adra1b (adrenergic receptor, alpha 1b)
- Aida (axin interactor, dorsalization associated)
- Akr1b7 (aldo-keto reductase family 1, member B7)
- Alkbh7 (alkB homolog 7)
- Ank2 (ankyrin 2, brain)
- Apoc3 (apolipoprotein C-III)
- Atp5if1 (ATP synthase inhibitory factor subunit 1)
- Bbs12 (Bardet-Biedl syndrome 12)
- Bco1 (beta-carotene oxygenase 1)
- Becn2 (beclin 2)
- C1ql4 (complement component 1, q subcomponent-like 4)
- C2cd5 (C2 calcium-dependent domain containing 5)
- Cartpt (CART prepropeptide)
- Cbl (Cbl proto-oncogene)
- Ccar2 (cell cycle activator and apoptosis regulator 2)
- Ccl2 (C-C motif chemokine ligand 2)
- Clock (clock circadian regulator)
- Ctf1 (cardiotrophin 1)
- Cyp4x1 (cytochrome P450, family 4, subfamily x, polypeptide 1)
- Ddit3 (DNA-damage inducible transcript 3)
- Dip2a (disco interacting protein 2 homolog A)
- Dnmt3a (DNA methyltransferase 3A)
- Eepd1 (endonuclease/exonuclease/phosphatase family domain containing 1)
- Fabp2 (fatty acid binding protein 2, intestinal)
- Ffar4 (free fatty acid receptor 4)
- Fhip2b (FHF complex subunit HOOK interacting protein 2B)
- Fndc5 (fibronectin type III domain containing 5)
- Foxo1 (forkhead box O1)
- Fto (FTO alpha-ketoglutarate dependent dioxygenase)
- Gfral (GDNF family receptor alpha like)
- Gpr101 (G protein-coupled receptor 101)
- Gpr26 (G protein-coupled receptor 26)
- Gt(ROSA)26Sor (gene trap ROSA 26, Philippe Soriano)
- Htr2c (5-hydroxytryptamine (serotonin) receptor 2C)
- Igf2bp2 (insulin-like growth factor 2 mRNA binding protein 2)
- Kdm3a (lysine (K)-specific demethylase 3A)
- Lcn2 (lipocalin 2)
- Leap2 (liver-expressed antimicrobial peptide 2)
- Lep (leptin)
- Lepr (leptin receptor)
- Letmd1 (LETM1 domain containing 1)
- Lta (lymphotoxin A)
- Mc3r (melanocortin 3 receptor)
- Mc4r (melanocortin 4 receptor)
- Mir10b (microRNA 10b)
- Mmp19 (matrix metallopeptidase 19)
- Ncor2 (nuclear receptor co-repressor 2)
- Nlrp3 (NLR family, pyrin domain containing 3)
- Nmur2 (neuromedin U receptor 2)
- Npbwr1 (neuropeptides B/W receptor 1)
- Npffr2 (neuropeptide FF receptor 2)
- Npy5r (neuropeptide Y receptor Y5)
- Npy6r (neuropeptide Y receptor Y6)
- Oma1 (OMA1 zinc metallopeptidase)
- Osmr (oncostatin M receptor)
- Otud3 (OTU domain containing 3)
- Pcsk1 (proprotein convertase subtilisin/kexin type 1)
- Pik3c2g (phosphatidylinositol-4-phosphate 3-kinase catalytic subunit type 2 gamma)
- Pnliprp1 (pancreatic lipase related protein 1)
- Pomc (pro-opiomelanocortin-alpha)
- Pon3 (paraoxonase 3)
- Ppa1 (pyrophosphatase (inorganic) 1)
- Ppara (peroxisome proliferator activated receptor alpha)
- Prdx5 (peroxiredoxin 5)
- Prkab2 (protein kinase, AMP-activated, beta 2 non-catalytic subunit)
- Prlh (prolactin releasing hormone)
- Ptgs2 (prostaglandin-endoperoxide synthase 2)
- Rapgef3 (Rap guanine nucleotide exchange factor (GEF) 3)
- Scg3 (secretogranin III)
- Serpina3c (serine (or cysteine) peptidase inhibitor, clade A, member 3C)
- Sim1 (single-minded family bHLH transcription factor 1)
- Sirt3 (sirtuin 3)
- Slc30a8 (solute carrier family 30 (zinc transporter), member 8)
- Sln (sarcolipin)
- Snap25 (synaptosomal-associated protein 25)
- Tlr5 (toll-like receptor 5)
- Tmem18 (transmembrane protein 18)
- Tnf (tumor necrosis factor)
- Trp53inp1 (transformation related protein 53 inducible nuclear protein 1)
- Vcp (valosin containing protein)
- Wdr13 (WD repeat domain 13)
